Organism: Homo sapiens
Source: Probes & Drugs

Targets (6):
- HIF1A (hypoxia inducible factor 1 subunit alpha): biochemical pActivity 4.9
- LEF: biochemical pActivity 5.0
- MAPK1 (mitogen-activated protein kinase 1): biochemical pActivity 5.1
- NFKB1 (nuclear factor kappa B subunit 1): biochemical pActivity 5.2
- STAT6 (signal transducer and activator of transcription 6): biochemical pActivity 5.2
- THPO (thrombopoietin): biochemical pActivity 5.3

Compound: Cantharidic acid (disodium)
